Organism: Homo sapiens
Source: Harmonizome dataset Reactome Pathways 2024
Set type: pathway
Association: protein-pathway associations from curated pathways
Measurement: association by literature curation

Genes (23):
CD247 CD3D CD3E CD3G CD4 CSK HLA-DPA1 HLA-DPB1 HLA-DQA1 HLA-DQA2 HLA-DQB1 HLA-DQB2 HLA-DRA HLA-DRB1 HLA-DRB3 HLA-DRB4 HLA-DRB5 LCK NCOR2 PAG1 PTPN22 PTPRC PTPRJ

Gene list: Phosphorylation of CD3 and TCR zeta chains
Link: https://reactome.org/PathwayBrowser/#/R-HSA-202427
